Organism: Homo sapiens
Source: Gene Ontology annotations
Aspect: molecular function
Evidence codes: IDA direct assay

Genes annotated directly (2):
- LILRB2 (leukocyte immunoglobulin like receptor B2): enables, IDA PMID:17056715
- LILRB1 (leukocyte immunoglobulin like receptor B1): enables, IDA PMID:17056715; IDA PMID:28636952

Further genes annotated to more specific terms (2):
- CYRIB (CYFIP related Rac1 interactor B)
- KLRD1 (killer cell lectin like receptor D1)

GO term: MHC class Ib protein complex binding
Binding to a class Ib major histocompatibility complex.
Identifier: GO:0023025
Parent terms: is a MHC protein complex binding
Child terms with annotated genes: MHC class Ib protein binding, via antigen binding groove (2)
